GO term: nociceptin receptor activity
Species: Macaca mulatta
Database: Gene Ontology annotations
Description: Combining with the peptide nociceptin, and transmitting the signal across the membrane by activating an associated G-protein.
Identifier: GO:0001626
Synonyms: nociceptin/orphanin-FQ receptor activity; OFQ receptor activity; ORPH receptor; orphanin-FQ receptor activity
Parent terms: is a G protein-coupled opioid receptor activity; is a G protein-coupled peptide receptor activity
Aspect: molecular function
Evidence codes: IBA biological aspect of ancestor; IEA electronic annotation

Genes annotated directly (1):
- OPRL1 (opioid related nociceptin receptor 1): enables, IEA; IBA
